# coenzyme A metabolic process

Organism: Candidozyma auris
Source: Gene Ontology annotations
Aspect: biological process
Evidence codes: IEA electronic annotation

The chemical reactions and pathways involving coenzyme A, 3'-phosphoadenosine-(5')diphospho(4')pantatheine, an acyl carrier in many acylation and acyl-transfer reactions in which the intermediate is a thiol ester.

Genes annotated directly (2):
- CJI97_003299: acts upstream of or within, IEA
- HMG1 (hydroxymethylglutaryl-CoA reductase (NADPH) HMG1): acts upstream of or within, IEA

Further genes annotated to more specific terms (2):
- CJI97_004586
- CJI97_003836

Identifier: GO:0015936
Synonyms: CoA metabolism; coenzyme A metabolism
Parent terms: is a nucleoside phosphate metabolic process; is a sulfur compound metabolic process; is a purine-containing compound metabolic process
Child terms with annotated genes: coenzyme A biosynthetic process (2)
